insulin-like growth factor I binding
Homo sapiens, Harmonizome dataset GO Molecular Function Annotations 2025

Interacting selectively and non-covalently with insulin-like growth factor I. (Gene Ontology, GO_0031994)

Link: http://amigo.geneontology.org/amigo/term/GO:0031994
Set type: molecular function
Association: gene-molecular function associations from curated gene annotations
Measurement: association by literature curation

Genes (13):
- IGF1R (insulin like growth factor 1 receptor)
- IGFBP1 (insulin like growth factor binding protein 1)
- IGFBP2 (insulin like growth factor binding protein 2)
- IGFBP3 (insulin like growth factor binding protein 3)
- IGFBP4 (insulin like growth factor binding protein 4)
- IGFBP5 (insulin like growth factor binding protein 5)
- IGFBP6 (insulin like growth factor binding protein 6)
- INSR (insulin receptor)
- ITGA6 (integrin subunit alpha 6)
- ITGAV (integrin subunit alpha V)
- ITGB3 (integrin subunit beta 3)
- ITGB4 (integrin subunit beta 4)
- LRP2 (LDL receptor related protein 2)
